Organism: Mus musculus
Source: Gene Ontology annotations
Aspect: molecular function
Evidence codes: IEA electronic annotation; ISO sequence orthology

Genes annotated directly (1):
- Tkfc (triokinase, FMN cyclase): enables, IEA; ISO

GO term: FAD-AMP lyase (cyclizing) activity
Catalysis of the reaction: FAD = AMP + H+ + riboflavin cyclic-4',5'-phosphate.
Identifier: GO:0034012
Parent terms: is a cyclase activity; is a phosphorus-oxygen lyase activity
